positive regulation of cytoplasmic translation
Homo sapiens, miEAA, miRPathDB GO Biological process mature

microRNAs (1):
- hsa-miR-125a-5p
